leg disc anterior compartment
Drosophila melanogaster, Alliance of Genome Resources curated wild-type expression

The anterior compartment of the leg disc.

Identifier: FBbt:00008113
Synonyms: ventral thoracic disc anterior compartment
Parent terms: is a imaginal disc anterior compartment; part of leg disc

Genes expressed here (5):
- 18w (18 wheeler): (wandering third instar larval stage, RNA in situ) PMID:21158756
- dpp (decapentaplegic): (late third instar larval stage, in situ reporter) PMID:17187773
- ci (cubitus interruptus): (wandering third instar larval stage, in situ reporter) PMID:16413529
- unc-4 (unc-4): (third instar larval stage, in situ reporter) PMID:32216875
- Tollo (tollo): (wandering third instar larval stage, RNA in situ) PMID:21158756
